Organism: Homo sapiens
Source: Harmonizome dataset GAD Gene-Disease Associations
Set type: disease
Association: gene-disease associations curated from genetic association studies
Measurement: genetic association by data aggregation from genome-wide association and other genetic association studies

Genes (12):
- ADD1 (adducin 1)
- APOA5 (apolipoprotein A5)
- BCL6 (BCL6 transcription repressor)
- CETP (cholesteryl ester transfer protein)
- HNF4A (hepatocyte nuclear factor 4 alpha)
- LIPC (lipase C, hepatic type)
- LPL (lipoprotein lipase)
- MBTPS2 (membrane bound transcription factor peptidase, site 2)
- MSMO1 (methylsterol monooxygenase 1)
- NRIP1 (nuclear receptor interacting protein 1)
- PTPN11 (protein tyrosine phosphatase non-receptor type 11)
- SCAND1 (SCAN domain containing 1)

Set: plasma hdl cholesterol (hdl-c) levels
disease cluster belonging to disease group metabolic (Genetic Association Database)
